U2-type Prespliceosome (GO:0071004)
Homo sapiens, Enrichr library GO Cellular Component 2026

Set type: genes annotated to a Gene Ontology cellular component
Resource: http://www.geneontology.org/

Genes (16):
- PRPF40A (pre-mRNA processing factor 40A)
- LUC7L (LUC7 like)
- LSM7 (LSM7 homolog, U6 small nuclear RNA and mRNA degradation associated)
- SF3A2 (splicing factor 3a subunit 2)
- LUC7L3 (LUC7 like 3 pre-mRNA splicing factor)
- SNRPN (small nuclear ribonucleoprotein polypeptide N)
- PRPF39 (pre-mRNA processing factor 39)
- SNRPG (small nuclear ribonucleoprotein polypeptide G)
- LUC7L2 (LUC7 like 2, pre-mRNA splicing factor)
- PRPF40B (pre-mRNA processing factor 40B)
- DDX42 (DEAD-box helicase 42)
- SF3B1 (splicing factor 3b subunit 1)
- SF3A1 (splicing factor 3a subunit 1)
- SNRNP70 (small nuclear ribonucleoprotein U1 subunit 70)
- SNRPB (small nuclear ribonucleoprotein polypeptides B and B1)
- U2AF2 (U2 small nuclear RNA auxiliary factor 2)
